# retromer complex

Organism: Schizosaccharomyces pombe
Source: Gene Ontology annotations
Aspect: cellular component
Evidence codes: IBA biological aspect of ancestor; IEA electronic annotation; IMP mutant phenotype; NAS non-traceable author statement

A conserved hetero-pentameric membrane-associated complex involved in retrograde transport from endosomes to the Golgi apparatus. The budding yeast retromer comprises Vps35p, Vps29p, Vps26p, Vps5p, and Vps17p. The mammalian complex shows slight variation in composition compared to yeast, and comprises SNX1 or SNX2, SNX5 or SNX6, VPS26A or VPS26B, VPS29, and VPS35.

Genes annotated directly (5):
- vps29 (retromer complex subunit Vps29): part of, IMP PMID:16622069; NAS PMID:16622069; IEA; IBA
- vps35 (retromer complex subunit Vps35): part of, IMP PMID:16622069; NAS PMID:16622069; IBA
- vps5 (retromer complex subunit Vps5): part of, IMP PMID:16622069; NAS PMID:16622069; IEA
- vps26 (retromer complex arrestin related endocytic adaptor ubunit Vps26): part of, IMP PMID:16622069; NAS PMID:16622069; IEA
- vps17 (retromer complex subunit Vps17): part of, IMP PMID:16622069; NAS PMID:16622069; IEA

Identifier: GO:0030904
Parent terms: is a membrane protein complex; part of endomembrane system
Child terms with annotated genes: retromer, tubulation complex (2); retromer, cargo-selective complex (3)
